# metanephros development

Organism: Homo sapiens
Source: Harmonizome dataset GO Biological Process Annotations 2023
Set type: biological process
Association: gene-biological process associations from curated gene annotations
Measurement: association by literature curation

The process whose specific outcome is the progression of the metanephros over time, from its formation to the mature structure. In mammals, the metanephros is the excretory organ of the fetus, which develops into the mature kidney and is formed from the rear portion of the nephrogenic cord. The metanephros is an endocrine and metabolic organ that filters the blood and excretes the end products of body metabolism in the form of urine. (Gene Ontology, GO_0001656)

Genes (26):
- SOX17 (SRY-box transcription factor 17)
- NIPBL (NIPBL cohesin loading factor)
- SHH (sonic hedgehog signaling molecule)
- PAX8 (paired box 8)
- BMP7 (bone morphogenetic protein 7)
- SIX1 (SIX homeobox 1)
- CITED1 (Cbp/p300 interacting transactivator with ED-rich tail 1)
- PKD2 (polycystin 2, transient receptor potential cation channel)
- OXSR1 (oxidative stress responsive kinase 1)
- WT1 (WT1 transcription factor)
- BMP4 (bone morphogenetic protein 4)
- FGF10 (fibroblast growth factor 10)
- CTSH (cathepsin H)
- FGF8 (fibroblast growth factor 8)
- PTCH1 (patched 1)
- OSR2 (odd-skipped related transciption factor 2)
- NF1 (neurofibromin 1)
- GDNF (glial cell derived neurotrophic factor)
- SIX4 (SIX homeobox 4)
- WNT7B (Wnt family member 7B)
- FOXD1 (forkhead box D1)
- ROBO2 (roundabout guidance receptor 2)
- PKD1 (polycystin 1, transient receptor potential channel interacting)
- GDF6 (growth differentiation factor 6)
- PAX2 (paired box 2)
- BASP1 (brain abundant membrane attached signal protein 1)

Link: http://amigo.geneontology.org/amigo/term/GO_0001656
